THO complex
Saccharomyces cerevisiae S288C, Gene Ontology annotations

The THO complex is a nuclear complex that is required for transcription elongation through genes containing tandemly repeated DNA sequences. The THO complex is also part of the TREX (TRanscription EXport) complex that is involved in coupling transcription to export of mRNAs to the cytoplasm. In S. cerevisiae, it is composed of four subunits: Hpr1p, Tho2p, Thp1p, and Mft1p, while the human complex is composed of 7 subunits.

Identifier: GO:0000347
Parent terms: is a nuclear protein-containing complex
Child terms with annotated genes: THO complex part of transcription export complex (5); nucleoplasmic THO complex (4)
Aspect: cellular component
Evidence codes: IEA electronic annotation; IPI physical interaction

Genes annotated directly (5):
- THP2 (Thp2p): part of, IPI PMID:22314234
- MFT1 (Mft1p): part of, IPI PMID:22314234
- TEX1 (Tex1p): part of, IPI PMID:22314234
- HPR1 (Hpr1p): part of, IPI PMID:22314234
- THO2 (Tho2p): part of, IPI PMID:22314234; IEA
